GO term: fructose-1-phosphatase activity
Species: Schizosaccharomyces pombe
Database: Gene Ontology annotations
Description: Catalysis of the reaction: beta-D-fructose 1-phosphate + H2O = D-fructose + phosphate.
Identifier: GO:0103026
Parent terms: is a phosphatase activity
Aspect: molecular function
Evidence codes: IEA electronic annotation; ISS sequence or structural similarity

Genes annotated directly (2):
- duf89 (cobalt/nickel-dependent phosphatase): enables, ISS; IEA
- duf8901 (cobalt/nickel-dependent phosphatase): enables, ISS; IEA
